# histone H3T45 kinase activity (GO:0140857)

Organism: Rattus norvegicus
Source: miEAA, GO Annotations indirect mature

microRNAs (1):
- rno-miR-187-3p
